Organism: Homo sapiens
Source: Enrichr library DisGeNET
Set type: genes associated with a disease
Resource: https://www.disgenet.org

Genes (26):
- NELL1 (neural EGFL like 1)
- PDLIM3 (PDZ and LIM domain 3)
- ALX4 (ALX homeobox 4)
- TWIST1 (twist family bHLH transcription factor 1)
- ATHS (atherosclerosis susceptibility (lipoprotein associated))
- TCF12 (transcription factor 12)
- ZIC1 (Zic family zinc finger 1)
- CCL27 (C-C motif chemokine ligand 27)
- IFT122 (intraflagellar transport 122)
- BMP2 (bone morphogenetic protein 2)
- NAT10 (N-acetyltransferase 10)
- PTCH1 (patched 1)
- ASRGL1 (asparaginase and isoaspartyl peptidase 1)
- FGFR1 (fibroblast growth factor receptor 1)
- GLI3 (GLI family zinc finger 3)
- ATRNL1 (attractin like 1)
- BBS9 (Bardet-Biedl syndrome 9)
- FREM1 (FRAS1 related extracellular matrix 1)
- FGFR2 (fibroblast growth factor receptor 2)
- ERF (ETS2 repressor factor)
- ALPP (alkaline phosphatase, placental)
- SLPI (secretory leukocyte peptidase inhibitor)
- SMAD6 (SMAD family member 6)
- WDR35 (WD repeat domain 35)
- EZH2 (enhancer of zeste 2 polycomb repressive complex 2 subunit)
- EFNB1 (ephrin B1)

Gene set: Metopic synostosis
